# neural crest cell migration involved in heart formation

Organism: Homo sapiens
Source: Gene Ontology annotations
Aspect: biological process
Evidence codes: IEA electronic annotation; ISS sequence or structural similarity

The characteristic movement of a cell from the dorsal ridge of the neural tube towards the heart and that contributes to heart formation.

Genes annotated directly (1):
- FOLR1 (folate receptor alpha): involved in, ISS (occurs in embryo stage); IEA

Identifier: GO:0003147
Parent terms: is a neural crest cell migration; is a cell migration involved in heart formation; part of cardiac neural crest cell development involved in heart development
